microRNA set: mir-1266
Organism: Homo sapiens
Source: miEAA, miRBase Family precursor

microRNAs (1):
- hsa-mir-1266
